congenital stationary night blindness 1F
Homo sapiens, Rat Genome Database disease ontology annotations

A congenital stationary night blindness characterized by autosomal recessive inheritance that has material basis in compound heterozygous mutation in the LRIT3 gene on chromosome 4q25.

Identifier: DOID:0110864
Synonyms: congenital stationary night blindness 1F autosomal recessive; congenital stationary night blindness, type 1F; CSNB1F; LRIT3-RELATED DISORDERS
Parent terms: is a congenital stationary night blindness; is a autosomal recessive disease
Evidence codes: IAGP association of genotype and phenotype; ISS sequence or structural similarity

Genes annotated directly (1):
- LRIT3 (leucine rich repeat, Ig-like and transmembrane domains 3): IAGP from ClinVar; IAGP from OMIM; IAGP from ClinVar PMID:23246293; 3 more
